WAY-115046
Homo sapiens, Probes & Drugs

Targets (4):
- AMPC: biochemical pActivity 4.4
- SMN1 (survival of motor neuron 1, telomeric): biochemical pActivity 4.7
- RORC (RAR related orphan receptor C): biochemical pActivity 5.62
- IMPA1 (inositol monophosphatase 1): biochemical pActivity 5.3
